Gene list: mitochondrial matrix (GO:0005759)
Species: Caenorhabditis elegans
Database: WormEnrichr library GO Cellular Component AutoRIF Predicted zscore
Set type: genes predicted for the term from their co-expression with genes already linked to it

Genes (200):
abts-3, acdh-10, acds-10, ace-2, acox-1.6, acs-14, acs-17, acy-3, adah-1, alh-12, alh-3, alh-4, alh-5, apa-2, arc-1, atgp-1, B0228.7, bam-2, C15C8.5, C24A3.4, C26D10.6, C27H5.2, C34F6.10, C44H9.5, C53A5.13,
camt-1, cdf-2, cest-26, cka-2, coel-1, cpna-5, cth-1, ctl-2, cyp-32B1, cysl-1, daf-22, dao-3, dct-6, dhrs-4, dhs-28, dlk-1, dnbp-1, ech-8, egl-44, egl-8, exc-5, exc-7, exp-2, F07H5.3, F07H5.5,
F21D12.3, F25E2.3, F26E4.3, F32B5.6, F32B5.7, F35B12.10, F35B3.7, F36A2.3, F42G2.2, F45E1.4, F46G10.2, F47B8.3, F55A11.6, fbxl-1, flp-19, flp-9, frpr-5, gas-1, gbb-2, gob-1, got-1.2, gpa-17, gpcp-1, gpd-2, gpd-3,
gpr-158, gst-42, hacl-1, hif-1, hir-1, hpd-1, icl-1, idh-2, ikb-1, immt-1, ipla-7, jnk-1, jun-1, K02A6.3, K02D10.1, K03A11.5, K04F10.1, K07E3.4, kcc-2, kin-1, kin-29, klo-1, klp-4, lfe-2, lgc-39,
lim-9, lin-18, lin-2, lpr-2, mak-1, mak-2, maoc-1, marc-5, mdl-1, mdt-15, mecr-2, mrp-1, ncr-1, ncs-2, nep-21, nhl-1, nhr-103, nhr-105, nhr-120, nhr-126, nhr-130, nhr-137, nhr-144, nhr-18, nhr-228,
nhr-238, nhr-34, nhr-42, nhr-45, nhr-46, nhr-5, nhr-8, nhr-90, nhr-96, nlp-99, npr-28, nrx-1, pck-1, pck-2, pde-4, pes-7, plc-1, plc-2, pmk-3, pmp-2, pnp-1, prk-1, prx-6, ptp-1, R04B5.5,
R05G6.10, R07E3.1, R11F4.1, R13H4.5, R13H7.2, rhgf-1, rig-6, rskn-2, saeg-1, sbt-1, sek-1, set-18, shk-1, sir-2.2, slc-25A37, slo-2, stn-2, sulp-8, T01E8.1, T06E4.7, T12B3.3, T13H5.1, T19D12.2, T20B3.1, tax-6,
tbc-18, tbc-7, tmbi-4, tpa-1, tps-1, tps-2, ucr-2.1, unc-13, unc-14, unc-18, unc-32, unc-36, unc-49, unc-53, unc-83, unk-1, wdfy-3, wdr-62, Y55B1BL.1, Y70G10A.3, Y9C2UA.1, ZC190.4, ZC247.2, ZC443.4, znf-474
